Brain expression cluster 32: Cerebral cortex - Mixed function
Homo sapiens, Human Protein Atlas

Genes (292):
TMEM250, RIPOR1, CYP4A22, ZFPM1, RPUSD1, PEX26, TAF6L, CASKIN1, OR10A4, SCARF2, ADAMTS10, INTS1, FKRP, CHPF2, ADCK5, NEURL4, PATE1, OR8D1, SNAPC4, HGS, PTPRS, POLG, C6orf163, EEFSEC, PNPLA6,
HCFC1, SENP8, IGHJ6, CYSLTR2, PCNT, ZNF598, WDTC1, GPR85, SLC66A2, CPTP, PATE2, ACRV1, FBXL19, TTC7B, RHOT2, CDK16, RAET1G, FAM184B, KRTDAP, RHOJ, SNAPC2, KRTAP5-7, ZNF580, OR9A1P, SPAG4,
CLDN14, AMPD2, ZNF771, VPS37D, FOXQ1, TAOK2, PARD6A, KRTAP5-9, CSNK1G2, ITIH4, TBCD, TPBG, RBM15B, SLC51A, SBF1, FBXW5, RNF123, ARFGAP1, KRTAP5-8, CACTIN, ENSG00000289763, OR10A2, CLUH, MGAT3, SSX5,
GRK2, OR9H1, CDC34, ASB6, FAM90A12, KCMF1, LRFN3, ITIH3, NOL10, SYT15, CBX7, GAS2L1, B3GALT6, HGH1, RAD21L1, ADGRA2, C2orf72, FAM90A15, NAT8, DPH2, IMPDH1, MAP10, NOM1, SCYGR10, ENSG00000269533,
C17orf78, NPDC1, MIER2, OR2T7, FAM86B1, TRBV6-7, H2AB3, FMNL1, MIB2, NUDT6, RABL6, BOP1, CMBL, ZNF777, HPS6, CASTOR2, B4GALNT4, CAMSAP3, CCDC92, CIAO3, SLX9, PGAM5, OR6A2, ARAP3, OR2D2,
PATE3, EXD3, PIP5K1C, BTBD2, TBKBP1, NPY1R, POLDIP2, LRRIQ4, NELFB, MNMIP1, OSBPL7, VPS9D1, KAZALD1, ZSWIM9, ZBTB45, ENSG00000260342, CLDN24, GAL3ST2, RPTOR, RAB11FIP3, SLC39A3, SLC33A2, SPDYE12, GPER1, ZNF584,
NOXA1, ACTL10, TANC2, LRRC4B, THOP1, ATG9B, HTT, HDAC4, PRSS37, ETV4, TMEM191B, LOC128092248, ZNF628, MAB21L4, NBPF6, SLC25A41, EXOSC6, TMEM247, CSAG1, UBXN6, DMRTC1B, OR2AG2, EGLN2, VWDE, MROH6,
SCAF1, ENSG00000272104, FAM9A, SPAG5, LOC128092253, DIO2, DACH1, FAM89B, WNT8A, FURIN, DHX8, WNK2, MEIOSIN, ENTPD3, AOC3, PPP6R2, PRR12, SH2D7, TMEM121, NF2, CCDC196, PCP4L1, SGSM3, NCOR2, HIF1AN,
FOXD4L1, FOXK1, CTBP1, SPANXD, ZNRD2, H2AB2, TADA2B, GPR137, MUC5B, DUS1L, NOL6, PIGQ, OR10A5, ZFTRAF1, LAGE3, POLL, PPP1R12C, ANKRD20A1, GJA4, GPR149, NYAP1, ACER2, SREBF2, TMEM44, SMARCA4,
CAMTA2, PPAN-P2RY11, DENND6B, OR2D3, TNK2, FASTK, SNAI3, INPP5E, UPP1, ANKDD1A, LRFN1, VWA5B2, MUSTN1, HIVEP1, CPO, ERP27, HRC, AQP7B, ADAM21, ENSG00000269711, PAX1, DDA1, FZD4, GPC1, CCDC92B,
ZNF517, DGCR2, ARHGEF17, SH2D3C, NCLN, CUL9, SAMD14, ETDA, NAT8B, HMGA1, RESP18, SCYGR5, MAP3K7CL, SYNGR1, NHLH1, SCYL1, TIMM29, CENPV, FAM90A26, SLC9A7, DGKQ, SPTBN2, FBXL14, INHA, TOP1MT,
NOTUM, GOLGA3, GAK, KRABD3, PPFIA3, ZNF449, CD5, CEMP1, MFHAS1, PRPF40B, MCRS1, ZFR2, ZNF746, BCKDK, CEP170B, SNPH, HOOK2
